Organism: Rattus norvegicus
Source: Alliance of Genome Resources disease annotations
Evidence codes: IEA electronic annotation

Associated genes (3):
- F3 (coagulation factor III, tissue factor): marker via orthology, IEA based on F3 (Hsa)
- Serpinh1 (serpin family H member 1): implicated via orthology, IEA based on SERPINH1 (Hsa)
- Tfpi (tissue factor pathway inhibitor): marker via orthology, IEA based on TFPI (Hsa)

Disease: preterm premature rupture of the membranes
A female reproductive system disease characterized by rupture of chorioamniotic membranes before 37 weeks of gestation.
Identifier: DOID:0111144
Synonyms: PPROM; preterm premature rupture of fetal membranes; preterm PROM (pregnancy)
Parent terms: is a female reproductive system disease; is a Fetal Membranes, Premature Rupture
